Phenotype: pelvic fin skeleton
Species: Danio rerio
Database: ZFIN single-gene phenotypes, by affected structure or process
Description: Skeleton that supports the pelvic fin.  The skeleton consists of consists of supporting endochondral radials and dermal fin rays or lepidotrichia.
Identifier: ZFA:0001387
Parent terms: is a paired fin skeleton; part of pelvic fin
Child terms with annotated genes: pelvic radial (1); pelvic girdle (1); pelvic fin lepidotrichium (3)
Aspect: zebrafish anatomy

Genes whose perturbation gives this phenotype (2):
- vav2 (vav guanine nucleotide exchange factor 2): (has fewer parts of type lepidotrichium) vav2<ty127/+> ZDB-PUB-970210-21
- tbx4 (T-box transcription factor 4): (absent) tbx4<mq6/mq6> ZDB-PUB-110316-23

Further genes annotated to more specific terms (2):
kremen1, rspo2
